Transcription factor: ZBTB3 (zinc finger and BTB domain containing 3)
Species: Homo sapiens
Database: ChEA3, Enrichr query co-occurrence library
Content: the 300 genes that most often appear with the factor in gene lists submitted for enrichment analysis

Co-occurring genes (298):
BHLHE40, EGR1, HOOK2, NCOA3, FOS, LRIG1, HOOK1, AURKB, DDIT4, JUN, CHEK2, MYC, THBS1, PDPK1, DUSP12, POLR1B, CTDSP2, VSIG2, HHAT, CELSR1, MELTF, TGIF1, PKN1, EFNA2, PXDN,
PLPPR3, GDF15, TXNIP, GADD45B, ARID5B, MRTFA, DUSP6, IFIT3, JUNB, CHD6, CEBPB, TRIB1, DUSP5, JARID2, GATD3, ID3, ATF3, PLK2, CITED2, PRKCSH, ITM2C, TRAF3, SGK1, DPYSL2, GNPDA1,
IER3, ID1, IRS2, BTG2, PMAIP1, DDR2, PIGU, POLR1G, FZD7, GC, ZFP36L2, AHNAK, DDOST, DDIT3, FZD9, ZFP36, DLEC1, B3GNT2, SERPINB8, CXCL10, LONP1, IRF1, SOCS3, SGK3, NIBAN1,
CDKN1A, SLC2A1, BCL11A, BCL6, FEM1C, PPRC1, FOSL2, OSER1, SMIM29, FRAT2, FADS1, TSC22D1, FANCA, IER5, HECA, MRPS12, ABCB1, PPP1R15A, FHL2, HMOX1, KHSRP, CEBPD, KLF4, DHX8, RHOB,
BCL3, ID2, CXCR4, PTGS2, FOSB, MAFB, IER2, RARA, FZD2, KLF9, NABP1, ARRDC3, IFIT1, PBX1, NOCT, PGAP3, IFIT2, CCN2, PHLDA1, PGF, JUND, ADM, KLF6, HBEGF, COLEC11,
SERTAD1, XBP1P1, HBP1, KLF2, TINAGL1, KIT, HSPB1, PCDHB16, TOP2A, RNF144B, PTP4A3, SOX4, PHGDH, FZR1, NR1D1, JUP, TMEM177, RGS2, DHRS3, ISG15, CCND2, SRCAP, SALL2, TNFRSF12A, PRNP,
ZMYND8, NFKBIA, MYH9, SOCS1, NR4A2, CCN1, EPRS1, LHFPL3, DMTF1, CADPS2, SLC29A3, TESC, MXD4, MXD1, FBXO46, MYCN, PLEC, CCNF, WDR74, ARID3B, RNF4, CTSC, PFKFB3, BTG1, AVPI1,
NR4A1, DNPEP, ZNF691, BMAL1, ZFHX3, HYAL1, EGR2, HIC2, ETV5, ARID3A, SESN2, ZC3H4, SP4, POLR2D, NFE2L3, COL1A1, MAFF, CDC42EP2, FSCN1, KLF10, NEURL1, CYP1B1, E2F2, CCND1, HEXIM2,
ZFP36L1, GCNT1, COQ8A, CEBPA, LDLR, PIM2, PIK3IP1, ATF4, IRS1, MOCOS, MLF2, SLC7A5, MYLIP, SMAD7, TM7SF2, NPPC, CD9, SOAT2, FADD, STIP1, CIRBP, STAT3, MCM3, DNMT3B, ERRFI1,
ZSCAN2, TNS3, NDRG1, SLC15A3, AASS, PAIP2B, SINHCAF, CDKN1C, POPDC1, SOCS2, JDP2, LGALSL, NR6A1, LMNA, SLC2A3, ERBB2, IDI1, TNRC6B, SLC3A2, DHX15, FLNB, GOLPH3L, CDC6, ZIC2, HMGA1,
NFKB2, SEMA4C, STAT1, DUSP2, BCL2L11, SMAD3, ATP2A3, SP1, MCM4, PER2, SIN3A, PITRM1, SREBF1, VEGFA, ADRB2, HILPDA, DTL, CRY2, MCL1, PNRC1, NOL6, PLEKHF1, STAT2, TUBB2A, TEF,
LFNG, MID1IP1, TNFAIP3, JADE2, PATZ1, RSAD2, GTPBP4, H1-2, RUNX1, TIPE1, PARD6B, FOXO1, DHCR7, GPT2, ICAM1, BCOR, SESN1, SIRT1, CCL2, BCL2L1, PMEPA1, ENAH, TERF1
